# ZFHX4 (zinc finger homeobox 4)

Organism: Homo sapiens
Source: ChEA3 tissue library, prostate
Content: genes co-expressed with the factor in samples of this tissue

Co-expressed genes (300):
ABI3BP, TRBV10-3, TRBVA, TASOR, SRGN, MUC7, H2BC7, FOXA2, ARHGAP31, SCGB3A2, PALM3, TRBJ1-2, REXO1L2P, CDC27P1, TRBV10-1, CTD-2557P19.4, OXTR, TRBV5-7, FGF1, TRBV8-2, FOSL1, DSTNP1, ZFP91-CNTF, SAR1A, TRBV24-1,
TRBV2, PHACTR3, H2BC18, TGFB1, DCAF13, GBX2, POLM, AOX1, PTK2, IGF2BP2, TRBJ1-1, TBX2, ELOC, JMJD1C, SAMD12, SEC14L1, SUN5, GORASP2, INSYN2B, ERCC6, CLOCK, H2BC21, SNRPD1, DUSP29, FUT8,
TRBV12-4, EPB41L3, TRBV5-6, GIGYF2, INHBB, PRR20C, NTSR1, ZKSCAN8, GNAI2P2, AC243587.1, HMGN2P5, FBN2, RP11-626I20.1, ZFYVE26, BNIP3P4, SH2B3, RP11-342M3.2, CTD-2651C21.3, MROH3P, CA5BP1, ALMS1, ASAP1, H2BC3, FIGN, DPF3,
SPATS2L, VEPH1, ANKRD17, AGAP1, PPIP5K2, PROSER1, H2AC12, SAMD8, GARIN3, ZSCAN22, EIF3CL, ZNF441, PHF20L1, ZNF616, RAD18, ATF7IP, SYT16, HHLA1, H2BC12, DUSP8P5, RBM28, BPTF, RP11-25D10.2, PRRC2C, GPX8,
TRBV9, PATE2, NOG, DUX4L33, DDRGK1, CORO1C, CABLES2, SNAPC1, POM121, GPATCH8, SLC4A1AP, BNC2, NPAT, NDST2, KAT6B, NUP214, ATP5PF, SAGE4P, CYP11B2, CDH11, MROH4P, RP11-794P6.2, RTL8B, EPB41L2, YLPM1,
ZNF280C, RBM19, KIAA1549L, MIS18BP1, ADRA1D, CLDN2, PIEZO1P2, FMN2, PATE3, LRRK1, PTPN2, GREB1L, KIAA1549, MTND5P17, ZNF17, CYP11B1, DUX4L25, REXO1L6P, XRCC2, CD68, AKAP12, CENPC, SEMG2, CDH2, TERF1,
PATE1, ZNF746, ZEB1, MRE11, DIAPH2, EYA4, FGF5, KIAA0586, MBL2, BTNL3, SPO11, DUX4L19, FOXC1, PPP2R3A, ZNF16, AADACL2, SEMG1, KRT77, SLIT2, ABLIM3, ZC3H14, CYP4F8, PPP6R3, TRBV4-2, PXK,
PRR30, RP11-459D22.1, ZNF37BP, ADH5P3, FKBP4P8, GIT2, NDFIP1P1, WWTR1, ZNF551, UPF3B, MTND1P20, GLIPR1, ZNF35, NES, ZNF7, SPPL2C, ZNF71, NIN, CTSC, SIX1, ECD, PCNT, CRISP1, CSRNP3, SCARA3,
FAM86DP, PRR20A, PRR20B, PRR20D, PRR20E, MUC6, LSM1, POU3F3, RP11-360D2.1, TRBV18, DECR1, PAX8, RBM33, ZWINT, ZNF549, OSBPL2, KLHL14, ORC2, SIRPB3P, RPE65, PKD1L2, FCHSD2, ANO1, PATE4, SPATA31E2P,
POLG2, TRIM38, PRR11, KCNC3, NOL9, MYH15, KIR2DL3, UACA, PAX2, RIPOR1, VN1R17P, RP11-216M21.4, CCT4, NLRP13, FREM1, LLPH, CT47A11, FABP9, TRPM3, C18ORF21, SKP2, TRBV1, GNAZ, MARK2P11, BCAS3,
ICMT, AQP2, SPTBN1, CTSLP4, ENPP7, BPIFB4, TMEM248, CEP126, TPRX1P1, CEP120, PRR16, TBC1D31, ROBO4, BRMS1, CEP192, CNOT3, MYO7B, H2BC4, ZNF385D, HNRNPR, OXNAD1, NAE1, RP11-690C23.4, KCNJ16, PLCG2,
DMD, ABHD12B, DLG5, ASAP2, IQCJ, PLCXD3, ASTL, SIRPB1, CRCP, KCNK16, GLRX, RP11-486O13.5, MPRIP, RP11-567B20.2, VCPIP1, RGS6, ZNF365, SENP5, FLNC, PAX6, FRMD3, CLASP2, SEC24C, MT-ND2, RPL7L1P3
